GO term: positive regulation of glycoprotein biosynthetic process
Species: Mus musculus
Database: Gene Ontology annotations
Description: Any process that increases the rate, frequency, or extent of the chemical reactions and pathways resulting in the formation of a glycoprotein, a protein that contains covalently bound glycose (i.e. monosaccharide) residues; the glycose occurs most commonly as oligosaccharide or fairly small polysaccharide but occasionally as monosaccharide.
Identifier: GO:0010560
Parent terms: is a positive regulation of macromolecule biosynthetic process; is a regulation of glycoprotein biosynthetic process; is a positive regulation of glycoprotein metabolic process
Regulates: positively regulates glycoprotein biosynthetic process
Child terms with annotated genes: positive regulation of amyloid precursor protein biosynthetic process (5); positive regulation of proteoglycan biosynthetic process (5); positive regulation of protein O-linked glycosylation (6)
Aspect: biological process
Evidence codes: IDA direct assay; IEA electronic annotation; ISO sequence orthology; ISS sequence or structural similarity

Genes annotated directly (9):
- Ccl19 (C-C motif chemokine ligand 19): involved in, IDA PMID:15845453
- Ccl21a (C-C motif chemokine ligand 21 (serine)): involved in, IDA PMID:15845453
- Chp1 (calcineurin-like EF hand protein 1): involved in, ISS
- Ep300 (E1A binding protein p300): involved in, ISO
- Igf1 (insulin-like growth factor 1): involved in, IEA; ISO
- Il33 (interleukin 33): acts upstream of or within, IDA (occurs in bone marrow macrophage; has input Cd80; occurs in bone marrow macrophage; has input Cd86) PMID:26936882
- Insr (insulin receptor): involved in, ISO
- Plcb1 (phospholipase C, beta 1): involved in, IDA (has input Cd24a) PMID:15849202
- Ramp1 (receptor (calcitonin) activity modifying protein 1): involved in, ISO

Further genes annotated to more specific terms (13):
Abca2, Ctnnb1, Il15, Mustn1, Ncstn, Pawr, Pomt1, Pomt2, Pxylp1, Reck, Slc2a10, Soat1, Tcf7l2
